# tail-anchored membrane protein insertion into ER membrane (GO:0071816)

Organism: Homo sapiens
Source: miEAA, GO Annotations indirect mature

microRNAs (420):
hsa-let-7b-5p, hsa-miR-106a-5p, hsa-miR-106b-5p, hsa-miR-1185-5p, hsa-miR-1207-3p, hsa-miR-122-5p, hsa-miR-1224-3p, hsa-miR-1226-3p, hsa-miR-1227-3p, hsa-miR-1228-3p, hsa-miR-1245b-3p, hsa-miR-1248, hsa-miR-1249-5p, hsa-miR-125b-5p, hsa-miR-1260a, hsa-miR-1260b, hsa-miR-1265, hsa-miR-1273h-5p, hsa-miR-1277-5p, hsa-miR-1278, hsa-miR-128-3p, hsa-miR-1285-3p, hsa-miR-1295b-3p, hsa-miR-1307-3p, hsa-miR-130a-3p,
hsa-miR-130a-5p, hsa-miR-130b-3p, hsa-miR-130b-5p, hsa-miR-132-5p, hsa-miR-1321, hsa-miR-1343-3p, hsa-miR-1343-5p, hsa-miR-140-3p, hsa-miR-142-3p, hsa-miR-143-5p, hsa-miR-1468-3p, hsa-miR-1470, hsa-miR-149-3p, hsa-miR-150-5p, hsa-miR-155-5p, hsa-miR-16-5p, hsa-miR-17-5p, hsa-miR-1827, hsa-miR-185-5p, hsa-miR-186-3p, hsa-miR-186-5p, hsa-miR-188-3p, hsa-miR-188-5p, hsa-miR-190a-3p, hsa-miR-1913,
hsa-miR-192-5p, hsa-miR-193b-3p, hsa-miR-194-3p, hsa-miR-196a-3p, hsa-miR-1972, hsa-miR-1976, hsa-miR-19a-3p, hsa-miR-19b-3p, hsa-miR-203a-3p, hsa-miR-20a-5p, hsa-miR-20b-5p, hsa-miR-211-3p, hsa-miR-214-5p, hsa-miR-215-5p, hsa-miR-216a-3p, hsa-miR-216b-3p, hsa-miR-217-5p, hsa-miR-218-5p, hsa-miR-221-3p, hsa-miR-222-3p, hsa-miR-2276-5p, hsa-miR-2355-5p, hsa-miR-23a-3p, hsa-miR-23b-3p, hsa-miR-23c,
hsa-miR-24-3p, hsa-miR-26b-5p, hsa-miR-301a-3p, hsa-miR-301b-3p, hsa-miR-302a-3p, hsa-miR-302b-3p, hsa-miR-302c-3p, hsa-miR-302d-3p, hsa-miR-302e, hsa-miR-30a-3p, hsa-miR-30b-3p, hsa-miR-30c-1-3p, hsa-miR-30c-2-3p, hsa-miR-30d-3p, hsa-miR-30d-5p, hsa-miR-30e-3p, hsa-miR-3119, hsa-miR-3120-5p, hsa-miR-3126-5p, hsa-miR-3128, hsa-miR-3130-3p, hsa-miR-3135b, hsa-miR-3150a-3p, hsa-miR-3163, hsa-miR-3175,
hsa-miR-3187-3p, hsa-miR-3187-5p, hsa-miR-3190-5p, hsa-miR-3194-3p, hsa-miR-3194-5p, hsa-miR-323a-5p, hsa-miR-324-3p, hsa-miR-329-3p, hsa-miR-331-3p, hsa-miR-335-3p, hsa-miR-335-5p, hsa-miR-338-3p, hsa-miR-33a-3p, hsa-miR-342-3p, hsa-miR-346, hsa-miR-34a-5p, hsa-miR-34c-5p, hsa-miR-3605-5p, hsa-miR-3609, hsa-miR-361-3p, hsa-miR-3613-3p, hsa-miR-3614-5p, hsa-miR-362-3p, hsa-miR-363-5p, hsa-miR-3652,
hsa-miR-3659, hsa-miR-3664-5p, hsa-miR-3665, hsa-miR-3666, hsa-miR-3675-3p, hsa-miR-3679-5p, hsa-miR-3681-3p, hsa-miR-3689a-3p, hsa-miR-3689b-3p, hsa-miR-3689c, hsa-miR-369-3p, hsa-miR-371a-5p, hsa-miR-371b-5p, hsa-miR-372-3p, hsa-miR-372-5p, hsa-miR-373-3p, hsa-miR-373-5p, hsa-miR-374a-5p, hsa-miR-374b-5p, hsa-miR-375-3p, hsa-miR-377-3p, hsa-miR-378a-5p, hsa-miR-3925-3p, hsa-miR-3926, hsa-miR-3929,
hsa-miR-3934-5p, hsa-miR-3942-3p, hsa-miR-3973, hsa-miR-410-3p, hsa-miR-411-5p, hsa-miR-425-3p, hsa-miR-425-5p, hsa-miR-4252, hsa-miR-4258, hsa-miR-4267, hsa-miR-4269, hsa-miR-4282, hsa-miR-4284, hsa-miR-4288, hsa-miR-4295, hsa-miR-4310, hsa-miR-4313, hsa-miR-4423-5p, hsa-miR-4430, hsa-miR-4432, hsa-miR-4433a-3p, hsa-miR-4435, hsa-miR-4478, hsa-miR-449a, hsa-miR-449b-5p,
hsa-miR-450b-3p, hsa-miR-4510, hsa-miR-4530, hsa-miR-4534, hsa-miR-4537, hsa-miR-454-3p, hsa-miR-4638-5p, hsa-miR-4639-3p, hsa-miR-4645-5p, hsa-miR-4649-3p, hsa-miR-4651, hsa-miR-4653-3p, hsa-miR-4658, hsa-miR-4662a-3p, hsa-miR-4667-3p, hsa-miR-4668-3p, hsa-miR-4671-3p, hsa-miR-4673, hsa-miR-4684-5p, hsa-miR-4701-5p, hsa-miR-4710, hsa-miR-4720-5p, hsa-miR-4722-3p, hsa-miR-4722-5p, hsa-miR-4728-5p,
hsa-miR-4731-5p, hsa-miR-4738-3p, hsa-miR-4739, hsa-miR-4743-3p, hsa-miR-4755-3p, hsa-miR-4756-5p, hsa-miR-4764-5p, hsa-miR-4768-3p, hsa-miR-4778-5p, hsa-miR-4780, hsa-miR-4786-3p, hsa-miR-4793-3p, hsa-miR-4797-5p, hsa-miR-4799-3p, hsa-miR-4802-3p, hsa-miR-483-5p, hsa-miR-484, hsa-miR-485-5p, hsa-miR-489-3p, hsa-miR-491-5p, hsa-miR-5000-5p, hsa-miR-500a-3p, hsa-miR-5011-5p, hsa-miR-504-3p, hsa-miR-505-5p,
hsa-miR-507, hsa-miR-508-5p, hsa-miR-5088-3p, hsa-miR-5089-5p, hsa-miR-5100, hsa-miR-512-3p, hsa-miR-5186, hsa-miR-5187-5p, hsa-miR-5189-5p, hsa-miR-5197-5p, hsa-miR-519d-3p, hsa-miR-520a-3p, hsa-miR-520b-3p, hsa-miR-520c-3p, hsa-miR-520d-3p, hsa-miR-520e-3p, hsa-miR-526b-3p, hsa-miR-532-3p, hsa-miR-541-5p, hsa-miR-545-3p, hsa-miR-548ac, hsa-miR-548ae-3p, hsa-miR-548ah-3p, hsa-miR-548ah-5p, hsa-miR-548aj-3p,
hsa-miR-548aj-5p, hsa-miR-548am-3p, hsa-miR-548aq-3p, hsa-miR-548au-3p, hsa-miR-548av-5p, hsa-miR-548aw, hsa-miR-548az-5p, hsa-miR-548bb-3p, hsa-miR-548c-3p, hsa-miR-548d-3p, hsa-miR-548f-5p, hsa-miR-548g-5p, hsa-miR-548h-3p, hsa-miR-548j-3p, hsa-miR-548k, hsa-miR-548n, hsa-miR-548s, hsa-miR-548t-5p, hsa-miR-548u, hsa-miR-548x-3p, hsa-miR-548x-5p, hsa-miR-548z, hsa-miR-557, hsa-miR-5582-5p, hsa-miR-5586-3p,
hsa-miR-5588-5p, hsa-miR-5589-5p, hsa-miR-564, hsa-miR-5690, hsa-miR-5691, hsa-miR-5692a, hsa-miR-5692b, hsa-miR-5692c, hsa-miR-5693, hsa-miR-5698, hsa-miR-574-5p, hsa-miR-577, hsa-miR-580-5p, hsa-miR-588, hsa-miR-590-3p, hsa-miR-6073, hsa-miR-608, hsa-miR-612, hsa-miR-6127, hsa-miR-6129, hsa-miR-6130, hsa-miR-6133, hsa-miR-615-3p, hsa-miR-616-5p, hsa-miR-619-5p,
hsa-miR-623, hsa-miR-632, hsa-miR-635, hsa-miR-642a-5p, hsa-miR-646, hsa-miR-6499-3p, hsa-miR-6500-3p, hsa-miR-6501-5p, hsa-miR-6506-5p, hsa-miR-6512-3p, hsa-miR-6514-3p, hsa-miR-6514-5p, hsa-miR-6515-5p, hsa-miR-654-3p, hsa-miR-657, hsa-miR-661, hsa-miR-665, hsa-miR-6715b-5p, hsa-miR-6720-5p, hsa-miR-6727-3p, hsa-miR-6728-5p, hsa-miR-6732-5p, hsa-miR-6741-3p, hsa-miR-6742-3p, hsa-miR-6745,
hsa-miR-6746-5p, hsa-miR-6747-3p, hsa-miR-6752-5p, hsa-miR-6756-5p, hsa-miR-6757-3p, hsa-miR-6761-5p, hsa-miR-6763-5p, hsa-miR-6766-5p, hsa-miR-6769b-5p, hsa-miR-6771-3p, hsa-miR-6771-5p, hsa-miR-6774-5p, hsa-miR-6778-3p, hsa-miR-6779-5p, hsa-miR-6780a-5p, hsa-miR-6780b-3p, hsa-miR-6783-3p, hsa-miR-6785-5p, hsa-miR-6788-5p, hsa-miR-6790-5p, hsa-miR-6794-3p, hsa-miR-6797-5p, hsa-miR-6799-5p, hsa-miR-6804-3p, hsa-miR-6804-5p,
hsa-miR-6805-3p, hsa-miR-6807-3p, hsa-miR-6807-5p, hsa-miR-6808-5p, hsa-miR-6811-3p, hsa-miR-6817-3p, hsa-miR-6822-3p, hsa-miR-6825-5p, hsa-miR-6834-5p, hsa-miR-6842-5p, hsa-miR-6847-3p, hsa-miR-6849-3p, hsa-miR-6852-5p, hsa-miR-6858-3p, hsa-miR-6860, hsa-miR-6866-3p, hsa-miR-6868-5p, hsa-miR-6873-3p, hsa-miR-6874-5p, hsa-miR-6875-5p, hsa-miR-6880-5p, hsa-miR-6883-5p, hsa-miR-6884-3p, hsa-miR-6884-5p, hsa-miR-6888-3p,
hsa-miR-6892-3p, hsa-miR-6893-5p, hsa-miR-6895-3p, hsa-miR-6895-5p, hsa-miR-7106-5p, hsa-miR-7108-3p, hsa-miR-7110-3p, hsa-miR-7110-5p, hsa-miR-7151-5p, hsa-miR-7157-5p, hsa-miR-7160-5p, hsa-miR-7161-5p, hsa-miR-744-3p, hsa-miR-744-5p, hsa-miR-759, hsa-miR-760, hsa-miR-766-3p, hsa-miR-769-3p, hsa-miR-7703, hsa-miR-7845-5p, hsa-miR-7847-3p, hsa-miR-7855-5p, hsa-miR-7977, hsa-miR-8054, hsa-miR-8057,
hsa-miR-8063, hsa-miR-8064, hsa-miR-8082, hsa-miR-8485, hsa-miR-876-3p, hsa-miR-877-3p, hsa-miR-885-3p, hsa-miR-887-5p, hsa-miR-889-5p, hsa-miR-890, hsa-miR-891a-3p, hsa-miR-9-5p, hsa-miR-92a-2-5p, hsa-miR-92a-3p, hsa-miR-92b-3p, hsa-miR-93-5p, hsa-miR-939-3p, hsa-miR-939-5p, hsa-miR-940, hsa-miR-942-3p
